basic amino acid transmembrane transport
Macaca mulatta, Gene Ontology annotations

The directed movement of basic amino acids from one side of a membrane to the other.

Identifier: GO:1990822
Parent terms: is a amino acid transmembrane transport; is a basic amino acid transport
Child terms with annotated genes: basic amino acid transmembrane export from vacuole (3); L-histidine transmembrane export from vacuole (1); L-arginine transmembrane transport (16)
Aspect: biological process
Evidence codes: IEA electronic annotation

Genes annotated directly (2):
- SLC25A29 (solute carrier family 25 member 29): involved in, IEA
- SLC66A1 (solute carrier family 66 member 1): involved in, IEA

Further genes annotated to more specific terms (15):
- CLN3 (CLN3 lysosomal/endosomal transmembrane protein, battenin)
- SLC15A4 (solute carrier family 15 member 4)
- SLC22A2 (solute carrier family 22 member 2)
- SLC25A2 (solute carrier family 25 member 2)
- SLC38A4 (solute carrier family 38 member 4)
- SLC38A9 (solute carrier family 38 member 9)
- SLC47A1 (solute carrier family 47 member 1)
- SLC66A1L (solute carrier family 66 member 1 like)
- SLC7A1 (solute carrier family 7 member 1)
- SLC7A2 (solute carrier family 7 member 2)
- SLC7A3 (solute carrier family 7 member 3)
- SLC7A5 (solute carrier family 7 member 5)
- SLC7A6 (solute carrier family 7 member 6)
- SLC7A7 (solute carrier family 7 member 7)
- TMEM44 (transmembrane protein 44)
